Cell type: dendritic cell type 3 (DC3), blood pelvis
Species: Homo sapiens
Database: Human Reference Atlas ASCT+B tables
Located in: Blood
Organ: blood pelvis
References: https://doi.org/10.1002/cyto.a.23724

Gene markers (7):
CD163, CD1C, CD36, CLEC10A, FCER1A, S100A8, S100A9

Protein markers (10):
CD11c+/lo, CD123-, CD14-/lo, CD141-, CD16-, CD19-, CD1c+, CD3-, CD56-, HLA-DR+
